Organism: Homo sapiens
Source: miEAA, miRPathDB GO Molecular function mature

microRNAs (90):
- hsa-let-7b-5p
- hsa-miR-100-5p
- hsa-miR-106a-5p
- hsa-miR-1180-3p
- hsa-miR-1207-5p
- hsa-miR-1233-5p
- hsa-miR-125a-5p
- hsa-miR-125b-5p
- hsa-miR-126-3p
- hsa-miR-133a-3p
- hsa-miR-133b
- hsa-miR-1343-5p
- hsa-miR-135a-5p
- hsa-miR-138-5p
- hsa-miR-140-5p
- hsa-miR-145-5p
- hsa-miR-148a-3p
- hsa-miR-149-5p
- hsa-miR-152-3p
- hsa-miR-153-5p
- hsa-miR-155-5p
- hsa-miR-15a-5p
- hsa-miR-15b-5p
- hsa-miR-16-5p
- hsa-miR-17-5p
- hsa-miR-181a-5p
- hsa-miR-182-5p
- hsa-miR-18a-5p
- hsa-miR-193b-3p
- hsa-miR-195-5p
- hsa-miR-196a-5p
- hsa-miR-196b-5p
- hsa-miR-199a-5p
- hsa-miR-19a-3p
- hsa-miR-19b-3p
- hsa-miR-200a-3p
- hsa-miR-200b-3p
- hsa-miR-200c-3p
- hsa-miR-203a-3p
- hsa-miR-206
- hsa-miR-20a-5p
- hsa-miR-21-5p
- hsa-miR-218-5p
- hsa-miR-22-3p
- hsa-miR-221-3p
- hsa-miR-222-3p
- hsa-miR-23a-3p
- hsa-miR-26b-5p
- hsa-miR-27a-3p
- hsa-miR-29a-3p
- hsa-miR-29b-3p
- hsa-miR-29c-3p
- hsa-miR-30a-5p
- hsa-miR-30b-5p
- hsa-miR-30c-5p
- hsa-miR-3150a-3p
- hsa-miR-3175
- hsa-miR-323a-3p
- hsa-miR-324-3p
- hsa-miR-34a-5p
- hsa-miR-378a-3p
- hsa-miR-381-5p
- hsa-miR-429
- hsa-miR-4504
- hsa-miR-451a
- hsa-miR-4527
- hsa-miR-4796-3p
- hsa-miR-484
- hsa-miR-486-3p
- hsa-miR-491-5p
- hsa-miR-503-5p
- hsa-miR-509-3-5p
- hsa-miR-518c-3p
- hsa-miR-519a-3p
- hsa-miR-519b-3p
- hsa-miR-519c-3p
- hsa-miR-5700
- hsa-miR-574-3p
- hsa-miR-6068
- hsa-miR-615-3p
- hsa-miR-625-3p
- hsa-miR-6503-5p
- hsa-miR-6763-5p
- hsa-miR-708-5p
- hsa-miR-744-5p
- hsa-miR-892b
- hsa-miR-92a-3p
- hsa-miR-92b-3p
- hsa-miR-939-5p
- hsa-miR-96-5p

microRNA set: kinase binding
